# mRNA cis splicing, via spliceosome

Organism: Dictyostelium discoideum
Source: Gene Ontology annotations
Aspect: biological process
Evidence codes: IBA biological aspect of ancestor; IEA electronic annotation; ISS sequence or structural similarity

The joining together, after removal of an intervening sequence composed of one or more introns, of two segments of the same RNA molecule via spliceosomal catalysis to produce an mRNA composed only of exon sequences that all came from the same primary transcript.

Genes annotated directly (3):
- prpf8 (Mov34/MPN/PAD-1 domain-containing protein): involved in, IBA; IEA
- sf3a1 (SWAP/Surp domain-containing protein): involved in, IEA; IBA
- cwc2 (pre-mRNA-splicing factor cwc2): involved in, ISS

Genes annotated directly: involved in, IBA (16):
DDB_G0281599, syf2, DDB_G0284021, DDB_G0279317, DDB_G0267796, sf3a3, sf3b1, sf1, slu7, cwc15-1, spf27, ccdc94, prpf4, DDB_G0283361, DDB_G0281621, cwc15-2

Genes annotated directly: involved in, IEA (4):
DDB_G0270450 prp40 ncbp2 prpf4B

Further genes annotated to more specific terms (2):
prpf39 snrpC

Identifier: GO:0045292
Synonyms: nuclear mRNA cis splicing, via spliceosome
Parent terms: is a mRNA splicing, via spliceosome
Child terms with annotated genes: mRNA 5'-splice site recognition (2)
